# DG(18:1(11Z)/18:4(6Z,9Z,12Z,15Z)/0:0)

Organism: Homo sapiens
Source: Harmonizome dataset HMDB Metabolites of Enzymes
Set type: metabolite
Association: protein-metabolite associations by manual literature curation
Measurement: association by literature curation

Genes (120):
PLCH2, MOGAT3, AKAP13, UNC13B, ARHGEF28, PRKCZ, LIPC, TRPC7, DAGLA, PNPLA3, CDC42BPA, UNC13C, DAGLB, PNLIPRP1, PLCG2, DGKA, PNLIPRP2, ARAF, DGAT1, PRKCA, DGKQ, PNLIP, CHN2, RASGRP2, PLCB3,
PRKD3, PLPP1, DGKE, LIPE, VAV3, PLCH1, PRKCH, LPL, RACGAP1, DGAT2, PLCZ1, LIPG, ROCK2, PRKCE, PLCD3, PDZD8, DGKD, CEL, CDC42BPG, DGKG, DEF8, RAF1, RASSF5, MYO9A, LIPF,
RAPGEF2, MOGAT2, CDC42BPB, CDS1, RASSF1, RASGRP4, PITPNM1, PLEKHM1P1, ARHGAP29, PRKD1, PRKCQ, PRKCG, VAV2, CDIPT, PLCB4, PLCB1, SGMS1, KSR1, STAC3, PNLIPRP3, PLCD4, RASGRP1, PNPLA4, CDS2, DGKK,
PRKCI, VAV1, ARHGEF2, RASGRP3, PRKCD, TRPC3, AGK, SGMS2, SNTG1, PNPLA2, PLPP3, DGKZ, PLCE1, DGKI, PCYT1A, BRAF, DGKB, PRKCB, TRPC6, PGS1, PLPP2, UNC13A, PLCB2, STAC2, KSR2,
PLCD1, PLCG1, PLEKHM3, TNS2, CHPT1, PRKD2, MOGAT1, ROCK1, AWAT2, GMIP, GAL3ST1, DGAT2L6, CIT, CHN1, AWAT1, PLEKHM1, STAC, ARHGAP45, DGKH, MYO9B

Link: http://www.hmdb.ca/metabolites/HMDB07193
